liminal part of the r7 alar plate
Mus musculus, Enrichr library Allen Brain Atlas

Set type: genes expressed above or below the brain average in a brain structure
Resource: http://www.brain-map.org/

Up-regulated or higher (301):
Tagln2, Pex14, Dio1, Smad6, Ddx60, SERPINA3, Ninj1, Gem, Gsdmd, Cxcl10, Slc1a7, Col14a1, Setbp1, Scaper, Zfp618, Det1, C9ORF173, Tyw2, Serinc4, Stox1, Pilrb1, Tapt1, Alkbh4, Samd3, Tnni3,
Slc15a5, Tacr2, Tnni3k, Wdfy4, Tbx15, Mrgprd, Aste1, Nfe2l2, Glra4, Dmrta1, Nr2c2ap, Ldlr, Myb, Thada, Npepl1, Pspn, Or13g1, Lsm3, Tc2n, Mlxipl, Tyms, Mc4r, Kash5, Slurp1, Zfp661,
Synrg, Cmtm4, Caskin2, Hebp2, Evpl, Nrg4, Hmgxb3, Prss37, Plg, Tnfsf14, C10ORF2, Trdn, Dctd, Tsc22d4, Gpr183, TAS2R60, Ddb2, Ttc9c, Bbs7, Gsdme, Kcnj14, Cdkl4, Ccs, Vsig10l, Ppp1r27,
Gne, Dnajc25, Smpx, KIAA0430, Cast, Spata9, Cnn1, Slc9a8, Mcc, Lyzl6, Bckdk, Stbd1, Cmtm3, Hars1, Atp4b, Trim33, Adam19, Prelid3b, Xpnpep2, Zfp511, Klhl24, Myc, Dbp, Scn9a, Golga4,
HLA-A, Il18bp, Pyroxd2, Prrg1, Cpne1, Cyp7a1, Anxa2, Atic, Spint4, Letmd1, Hnrnpr, Utf1, Dipk1a, Trip4, Cd48, Mall, Gtf3a, Tns1, Reep4, Rbms1, Cd151, Pax8, Popdc3, Mettl14, Exog,
Itga1, Cdcp2, Ghsr, Mrps21, Syt15, Slc4a8, Rala, Irgm1, Vwa2, Srms, Aen, Edn3, Hal, Slbp, TAS2R1, Ccne2, Axin1, Wnt2b, Gmpr, Trim72, Slc38a4, Pdilt, Adgre1, Tigd4, Wnt4,
Abhd11, Naaladl1, Gpx2, Pjvk, Rgs19, Msto1, Lrsam1, Nccrp1, P2ry2, Ufc1, Fam111a, Mrpl10, Lats1, Bcam, Tmed1, Lss, Syt4, Nek3, Mecom, Zfp654, Slc27a4, Tas1r3, Kcna7, Ghrh, Col6a6,
Acly, Ostc, Pam16, Or4k1, Igsf6, Acrbp, Hilpda, Fam169a, ZNF559-ZNF177, Anxa4, Cln8, Siah3, Cabp2, Mrpl33, Stambpl1, Adora3, Wnt10b, Nsun6, Pak2, Snx20, Rtn2, MS4A6A, Mvk, Nod1, Klhl8,
Bhmt2, Fgf21, Sit1, Blmh, Parp16, Dok4, Krt28, Calcr, Dbh, Slc13a2, Cd300lf, Snip1, Isg15, Tnnt2, Ing1, Insl5, Kdm5d, Dock8, AKR1C3, Slc11a2, Mrps22, Engase, Aanat, Sema4a, Pip,
Cavin1, Abca7, Msgn1, Mettl15, Fzd8, Camsap1, Gtf3c5, Cabyr, Dnali1, Rps6ka6, Gbx2, G6pc2, Fance, Nipal1, Ccr6, Pik3cg, Irak3, Snx8, LOC100505478, Phf6, Rfk, Etv3, Tmprss5, Folr2, Calcb,
Tirap, Khk, Gfi1b, Dcn, Exosc1, Utp6, Gpha2, Prrx2, Tm2d1, Adam9, Urb2, Fam199x, Dnajc1, Alms1, Vac14, Cisd2, Or13a1, Rtkn2, Cidec, Krt13, Lims1, Hmx1, ZNF519, Zfp37, Mospd1,
Cass4, Tmem62, Smo, Il7, Apoa4, Itpr3, Eif4b, Galnt12, Sowahd, Hcrtr1, Them4, Rpap1, Or4c3, Agps, CMTM2, Itgax, Myo1a, Pacrg, Tgif2lx1, Lipe, Dcun1d4, Ppp2r2b, Slc44a3, Gpr157, Cdx2,
Ceacam19

Down-regulated or lower (300):
Acox1, Adnp2, Agbl5, Ahsa1, Airim, Alas1, Aldh3a2, Aldob, Alg3, Anapc16, Ano1, Api5, Apip, Arfgap2, Armc1, Armc10, Armc5, Asrgl1, Atg13, Aup1, B3gat2, B4galt4, Bcl9, Bhlhe40, Bicdl2,
Btbd7, C16ORF91, C19ORF45, C1ORF54, C1ORF95, C1qa, C1qc, C7ORF25, C9ORF152, Calb1, Camk2a, Cbx7, Ccnt1, Ccnyl1, Cd209b, Cd37, Cdc6, Cdk17, Cdk5, Cdk5r1, Cdx1, Celf2, Ces4a, Cfi, Chd3,
Chrna9, Chst3, Cilk1, Cirsr, Clk4, Clp1, Cnot3, Col18a1, Cpsf7, Cpxm2, Csf1r, Cstf3, Ctdsp2, Ctsf, Ctsh, Cul1, Cul2, Cxcl14, Cybb, Cyld, Cyyr1, Dapk1, Ddah1, Dgat2, Dnaaf4,
Dnajc4, Dnm1, Dntt, Dolk, Dpep2, Dpy19l3, Ect2, Ednrb, Eef1g, Efna2, Egfr, Eif2ak2, Eif4ebp1, Eif5a, Enoph1, Epor, Eps8l2, Ereg, Erg, Esam, Fads2, Fam20a, Fam47c, Fbxo25, Fbxo4,
Fcsk, Fermt1, Fgf3, Fkbp1a, Flcn, Foxh1, Foxj2, Fuca1, Fyn, Gdpd2, Gga1, Galt, Gpr132, Gpr3, Grin2b, Grk3, Gsg1, Hacl2, Hmg20a, Hnrnpl, Hnrnpu, Hsd17b6, Iffo2, Ifitm3, Ift38,
Igfbp4, Il31ra, Ilk, Inpp1, Itm2b, Itm2c, Jph2, Kat2a, Kcnf1, Kcnj9, Kcnk10, Kcnk15, KIAA1324, KIAA1467, Klf4, Kri1, Kynu, Lefty2, Lix1, LOC102288414, Lrit1, Lrrc3b, Lrrn3, Lrrtm1, Ltbp1,
Lztr1, Macroh2a1, Mad2l2, Matr3, Mis12, Mmp12, Mmp14, Mpped2, Mprip, Mpv17l2, Mrpl2, Mtfr1, Myo1b, Myt1l, Naa35, Ncoa3, Nedd8, Nhlh2, Nob1, Nop2, Nr2f1, Nr2f2, Nsf, Nucks1, Nxph3,
Oaf, Olah, Otud6a, Oxgr1, P3h3, Pank1, Pank3, Parp8, Pcmtd2, Pdcd1, Pdx1, Pdzd4, Pisd, Pkm, Pla2g3, Plcl2, Plk5, Pnpla1, Polr2d, Ppp3cb, Pprc1, Prdm9, Prrc1, Prrc2a, Prrg3,
Psmg3, Ptk2, Ptprn2, Pum1, Rab5c, Rad51c, Rad9b, Rasd2, Rbbp7, Retreg2, Rflnb, Rfwd3, Rhbdl1, Rhobtb2, Ring1, Rln1, Rnase13, Rnase9, Rpgr, Rpl11, Rsbn1, Rsph14, Rtl6, S100a8, Samd11,
Sdhc, Sec61a1, Selenom, Selenow, Senp2, Sergef, Serpinb11, Sap130, Sh3kbp1, Shank2, Shisa7, Sidt2, Slc13a5, Slc17a9, Slc1a3, Slc22a1, Slc23a1, Slc46a2, Slc6a1, Smarcc2, Snai1, Snai3, Snx15, Snx33, Sobp,
Spata2, Spats1, Spg21, Srpx2, Srsf11, Srsf6, St6gal1, Stxbp4, Svbp, Syngap1, Syt6, Tab2, Tafa2, Tafa3, Tef, Tjp2, Tmem236, Tmem245, Tnrc6b, Tpsg1, Tram1, Trappc9, Tril, Tspan15, Tspyl1,
Ttc13, Ttc8, Ttyh1, Tubgcp5, Twist2, Ubp1, Ucma, UGT1A4, Ugt2a1, Ugt2a2, Ugt2b5, Usp2, Utp23, Vopp1, Vtn, Wdr38, Wdr5, Wnt2, Zc3h10, Zdhhc14, Zfp664, Zfpl1, ZNF644, ZNF7, Zp1
